Organism: Saccharomyces cerevisiae S288C
Source: Alliance of Genome Resources disease annotations
Evidence codes: IEA electronic annotation

Associated genes (1):
- UPF3 (Upf3p): implicated via orthology, IEA based on UPF3B (Hsa)

Disease: syndromic X-linked intellectual disability 14
A syndromic X-linked intellectual disability characterized by mild to severe intellectual disability, autistic features, slender build, poor musculature, long, thin face, high-arched palate, high nasal bridge, and pectus deformities that has material basis in mutation in the UPF3B gene on chromosome Xq24.
Identifier: DOID:0060821
Synonyms: MRXS14; syndromic X-linked intellectual developmental disorder 14; syndromic X-linked mental retardation 14
Parent terms: is a syndromic X-linked intellectual disability
